Organism: Homo sapiens
Source: Enrichr library Enrichr Users Contributed Lists 2020
Set type: gene lists contributed by users
Resource: https://maayanlab.cloud/Enrichr

Down-regulated or lower (11):
- CITED2 (Cbp/p300 interacting transactivator with ED-rich tail 2)
- ST3GAL2 (ST3 beta-galactoside alpha-2,3-sialyltransferase 2)
- DUSP1 (dual specificity phosphatase 1)
- ICAM1 (intercellular adhesion molecule 1)
- PPP1R15A (protein phosphatase 1 regulatory subunit 15A)
- FSCN1 (fascin actin-bundling protein 1)
- NFKBIA (NFKB inhibitor alpha)
- CD68 (CD68 molecule)
- NUAK2 (NUAK family kinase 2)
- BMP2 (bone morphogenetic protein 2)
- DND1 (DND microRNA-mediated repression inhibitor 1)

Set: Sars-Cov-2-S1-1-Up Calcipotriene
